Gene list: Cell Cycle Checkpoints
Species: Homo sapiens
Database: Harmonizome dataset Reactome Pathways 2024
Link: https://reactome.org/PathwayBrowser/#/R-HSA-69620
Set type: pathway
Association: protein-pathway associations from curated pathways
Measurement: association by literature curation

Genes (261):
ABRAXAS1, ADRM1, AHCTF1, ANAPC1, ANAPC10, ANAPC11, ANAPC15, ANAPC16, ANAPC2, ANAPC4, ANAPC5, ANAPC7, ATM, ATR, ATRIP, AURKB, B9D2, BABAM1, BABAM2, BARD1, BIRC5, BLM, BRCA1, BRCC3, BRIP1,
BUB1, BUB1B, BUB3, CCNA1, CCNA2, CCNB1, CCNB2, CCNE1, CCNE2, CDC16, CDC20, CDC23, CDC25A, CDC25C, CDC26, CDC27, CDC45, CDC6, CDC7, CDCA8, CDK1, CDK2, CDKN1A, CDKN1B, CDKN2A,
CENPA, CENPC, CENPE, CENPF, CENPH, CENPI, CENPK, CENPL, CENPM, CENPN, CENPO, CENPP, CENPQ, CENPS-CORT, CENPT, CENPU, CHEK1, CHEK2, CKAP5, CLASP1, CLASP2, CLIP1, CLSPN, COP1, DBF4,
DNA2, DSN1, DYNC1H1, DYNC1I1, DYNC1I2, DYNC1LI1, DYNC1LI2, DYNLL1, DYNLL2, ERCC6L, EXO1, GTSE1, H2AX, H2BC1, H2BC11, H2BC12, H2BC12L, H2BC13, H2BC14, H2BC15, H2BC17, H2BC21, H2BC26, H2BC3, H2BC4,
H2BC5, H2BC9, H3-4, H4C1, HERC2, HUS1, INCENP, ITGB3BP, KAT5, KIF18A, KIF2A, KIF2B, KIF2C, KNL1, KNTC1, MAD1L1, MAD2L1, MAPRE1, MCM10, MCM2, MCM3, MCM4, MCM5, MCM6, MCM7,
MCM8, MDC1, MDM2, MDM4, MIS12, MRE11, NBN, NDC80, NDE1, NDEL1, NSD2, NSL1, NUDC, NUF2, NUP107, NUP133, NUP160, NUP37, NUP43, NUP85, NUP98, ORC1, ORC2, ORC3, ORC4,
ORC5, ORC6, PAFAH1B1, PCBP4, PHF20, PIAS4, PKMYT1, PLK1, PMF1, PPP1CC, PPP2CA, PPP2CB, PPP2R1A, PPP2R1B, PPP2R5A, PPP2R5B, PPP2R5C, PPP2R5D, PPP2R5E, PSMA1, PSMA2, PSMA3, PSMA4, PSMA5, PSMA6,
PSMA7, PSMB1, PSMB2, PSMB3, PSMB4, PSMB5, PSMB6, PSMB7, PSMC1, PSMC2, PSMC3, PSMC4, PSMC5, PSMC6, PSMD1, PSMD11, PSMD12, PSMD13, PSMD14, PSMD2, PSMD3, PSMD6, PSMD7, PSMD8, RAD1,
RAD17, RAD50, RAD9A, RAD9B, RANBP2, RANGAP1, RBBP8, RCC2, RFC2, RFC3, RFC4, RFC5, RHNO1, RMI1, RMI2, RNF168, RNF8, RPA1, RPA2, RPA3, RPS27, RPS27A, SEC13, SEH1L, SEM1,
SFN, SGO1, SGO2, SKA1, SKA2, SPC24, SPC25, SPDL1, TAOK1, TOP3A, TOPBP1, TP53, TP53BP1, UBA52, UBB, UBC, UBE2C, UBE2D1, UBE2E1, UBE2N, UBE2S, UBE2V2, UIMC1, WEE1, WRN,
XPO1, YWHAB, YWHAE, YWHAG, YWHAH, YWHAQ, YWHAZ, ZNF385A, ZW10, ZWILCH, ZWINT
